PMC8554124-DataSheet2.XLSX-4-RORA RORA
Homo sapiens, Enrichr library Rummagene transcription factors

Study: PMC8554124
Set type: gene sets mined from supplementary tables of open-access papers
Resource: https://rummagene.com/

Genes (303):
ABHD17A, ABR, ACAD9, ACOT1, ACOT2, ADGRE2, ADGRE5, AK3, AKAP1, ALDOC, ALG13, AMIGO1, ANKRD13B, ANP32E, AP4E1, APLNR, ARF4, ARHGEF25, ARL13B, ARL5C, BAG1, BAIAP2, BAZ2B, BCKDK, BIRC5,
BMP1, BMP2K, BNC2, BSCL2, BUB3, C2CD2, CADM3, CARD19, CCDC25, CCN1, CCT6B, CDC23, CDK1, CEP135, CFAP418, CHAF1B, CHCHD2, CHCHD2P9, CIRBP, CISD3, CKAP4, CLEC2L, CLEC4A, CLIP1, CMIP,
COL1A2, COMMD6, COPA, COX8C, CPS1, CRELD1, CRISPLD1, CZIB, DGAT1, DGKA, DHFR, DHFR2, DLGAP4, DNAJC11, DOCK7, DPAGT1, DTYMK, DUSP11, DUSP23, DYNC1I2, E4F1, EGFL7, ENDOG, ENPP1, ENPP3,
EOLA1, EOLA2, EPB41L4A, EPS8L1, EPS8L2, ERAL1, ESRP2, ESS2, ETFB, FAM107A, FAM199X, FAM50A, FBXL19, FCF1, FCHSD1, FGFR2, FKBP10, FMR1, FOXH1, FSIP2, FUT8, GABRB1, GALK2, GALNT6, GAREM2,
GCM1, GDI1, GGTA1, GMNN, GNPDA1, GOLGB1, GPR61, GRIP2, GSTCD, GTF2H2, GTF2H2C, GTF2H2C_2, GTF2I, GTF3C3, HAS2, HEXD, HIP1R, HMGA1, HPDL, HS3ST3A1, HSD17B7, IGSF6, ING4, INPP5F, IRS1,
ISLR2, JUP, KCNK12, KCNMA1, KCNQ3, KLF12, KPNA3, LIFR, LRP1, LRRTM3, LY75, LY75-CD302, MAB21L1, MAP2K1, MATN2, MC5R, MICA, MICB, MMRN1, MPPE1, MTF1, MTUS1, MYBL2, NAPG, NCBP3,
NGDN, NHERF4, NIPAL1, NLRC5, NOL4, NXF1, OCRL, ORC6, OSBPL2, P2RX5, PACC1, PARP16, PARP9, PCDH9, PDZD4, PET117, PGAP1, PHKA1, PIMREG, PLAUR, PLD1, PLS1, POGLUT2, POLM, POLR2B,
POLR3B, PPFIA3, PPP2R5D, PPTC7, PRELID3B, PRKCA, PRKD3, PROP1, PRR3, PTGFRN, PTP4A1, PTPN18, PYY, PYY3, QPRT, RAB22A, RAB3D, RAI1, RASGRP3, REPIN1, RIBC1, RNPS1, RPL3, RRP1B, RRP36,
SACK1B, SAT1, SBF1, SCAMP1, SCN1A, SDK2, SEC22A, SERINC5, SERPINI1, SETDB2, SF3B5, SIRT2, SLC13A3, SLC35A4, SLC5A12, SLFN5, SMCHD1, SNRNP25, SNRPD3, SNX25, SORBS3, SOX3, SPACDR, SPAST, SPINT1,
SQLE, SRPRB, SSC5D, STING1, SUMO1, SUV39H2, TADA3, TAMALIN, TARS1, TAS2R4, TBL1X, TBL1Y, TCEAL3, TCEAL5, TCF3, TCL1B, TEPSIN, TGOLN2, THBS2, THRB, TIAM2, TMBIM4, TMEM132B, TMEM254, TMEM255B,
TMEM86A, TOP2B, TOX, TPH2, TPO, TRAP1, TRIM41, TSPAN31, TSR3, TTLL7, UBA2, UNC5A, USP16, USP17L1, USP17L10, USP17L11, USP17L12, USP17L13, USP17L15, USP17L17, USP17L18, USP17L19, USP17L2, USP17L20, USP17L21,
USP17L22, USP17L24, USP17L25, USP17L26, USP17L27, USP17L28, USP17L29, USP17L3, USP17L30, USP17L4, USP17L5, USP17L6P, USP17L7, USP17L8, USP51, VPS35L, WDR27, WIPF2, XKR7, ZC3H7A, ZCCHC12, ZCCHC18, ZFP69, ZFR, ZHX1,
ZNF3, ZNF569, ZNF593
